Kinase: PSKH2 (protein serine kinase H2)
Organism: Homo sapiens
Source: KEA3, prePPI library
Content: binding partners predicted by PrePPI

Interacting proteins (311):
AAK1, PDIK1L, HSP90AB1, NUAK1, DYRK3, ANKRD52, PDLIM3, DIPK2A, STK32C, MAPK3, GRK5, DCLK1, PRKG1, MAPK1, MYLK2, ADCK2, PBK, PRKCB, RPS6KA1, FGFR2, JAK2, GSK3B, EPHA10, STK11, MAPK8IP3,
PRKD3, MARK4, PRKCZ, MAP2K7, AMHR2, CSNK2A1, DAPK1, PDGFRB, NHERF4, PKDCC, MAP3K19, PRKAA1, STK4, CAMK1D, TNNI3K, PSKH1, MAP3K14, KIT, CDK5R1, TRIB2, CDK9, MKNK2, MAPK7, STK17A, SRC,
SCYL2, MAP3K8, IGF1R, PRKD2, MAP3K10, CDK10, PAK4, WNK4, RNASEL, TAOK2, PRKCD, HIPK4, NIM1K, NEK9, TESK1, ITK, BUB1B, RIPK1, KALRN, PRKD1, ATM, LYN, ACVR1B, STK40, CAMK2D,
LTK, NRK, RABGGTB, ILK, TRIB1, ANKK1, BRAF, GUCY2D, DCLK3, PRKAR1B, PHKG1, ROCK1, MINK1, CASK, PNCK, CDK14, CDK15, HSP90AA1, RPS6KB2, STK35, CCNY, IKBKB, CDK1, PDPK2P, ABL2,
CDKL2, PRKAA2, OXSR1, NEK11, BRSK2, DIPK1B, BRSK1, MAPK8, MAP3K21, RPS6KL1, CCND3, FKBP5, PXK, PRKACB, CAMKK1, PSKH2, HIPK3, CDK2, MAPK12, LATS1, TRIB3, TSSK2, EPHA6, MAPK11, GRK1,
MAP2K1, STKLD1, HUNK, PAK6, DYRK2, MATK, GRK7, PKMYT1, MYC, RPS6KA6, NEK8, PKN3, EGFR, TSSK3, MAPK4, ULK1, MYLK, IRAK1, SRPK1, TAMALIN, FRMPD4, GUCY2F, CAMK2G, PLK4, ESPN,
BMPR1B, GRK4, CAMK2B, ALK, RPS6KA3, CILK1, MAP3K12, IKBKE, NUAK2, NEK3, NEK5, MAP2K5, MYO3A, UNC119, ERN2, PLK5, YTHDF1, NRBP2, MAP2K2, PRKCG, CSNK1A1L, PAK5, CSNK1G2, DCLK2, MARK1,
PDPK1, GIPC3, PRKG2, RPS6KA2, PHKG2, TSSK4, CSNK1D, PKN1, TNK2, PAK2, MLKL, MAP3K4, MAP3K5, NEK7, SNRK, RIOK3, JAK1, MYO3B, PDZD7, PDLIM4, WNK2, CHEK1, MASTL, TLK2, RIPK3,
NEK4, CDK5R2, CIT, NEK6, MYLK4, EP300, MAP3K7, ERBB3, TRIO, NRBP1, MAPKAPK2, PSMD2, LCK, MAPK8IP1, MAP3K6, CSNK2A3, GRK2, CDKL4, VRK3, MUSK, HIPK1, CAMK2A, COBL, CCND1, CAMKV,
MARK3, STK32B, MAPK6, PLK1, PRKCI, DAPK2, STK24, AURKC, STK31, CSNK1G3, SGK2, OBSCN, PRKCE, RPS6KC1, RIPK2, PRKX, CDC42BPG, STK32A, TSSK6, LIMK2, ESR1, RPS6KA4, LIMK1, SCYL1, ACVR2B,
ACVR1C, MYLK3, CSNK1G1, MAPK15, CAMKK2, CCNB1, AURKA, CDC37, PAK1, RPS6KB1, NEK10, BMX, KSR2, PRKY, PRKCA, TEC, AKT1, MAP3K11, STK25, KRAS, CSNK1A1, MAP4K1, CCNP, MAK, PRKACG,
MAP3K2, GSK3A, PIM3, TGFBR1, CDK7, PRKCQ, LATS2, MAST1, MAP3K13, ULK4, FYN, CSNK1E, PAK3, MAP3K3, SIK3, ANKRD33, PTK6, EPHA5, UNC119B, CDK3, AKT3, ASB10, MOS, SRMS, PRKACA,
EPHA8, ANKRD24, CDK4, PLK3, MARK2, MAST4, MAST2, TSSK1B, DAPK3, NPR1, SPEG
